# chordotonal organ of wing

Organism: Drosophila melanogaster
Source: Alliance of Genome Resources curated wild-type expression

Any chordotonal organ (FBbt:00005215) that is part of some wing (FBbt:00004729).

Genes expressed here (2):
- nocte (no circadian temperature entrainment): (adult stage, in situ reporter) PMID:19874792
- sens (senseless): (early third instar larval stage, immunohistochemistry) PMID:19515698

Further genes annotated to more specific terms (1):
- ato (atonal)

Identifier: FBbt:00004324
Parent terms: is a adult chordotonal organ; part of wing
Child terms with annotated genes: chordotonal organ of tegula (1)
